Organism: Homo sapiens
Source: Harmonizome dataset HuGE Navigator Gene-Phenotype Associations
Set type: phenotype
Association: gene-phenotype associations by automated GWAS curation
Measurement: genetic association by text-mining

Genes (8):
AP2S1, METTL1, KL, CASR, BMP4, VDR, FGF23, CYP24A1

Gene list: Hypercalcemia
